GO term: regulation of viral entry into host cell
Species: Homo sapiens
Database: Gene Ontology annotations
Description: Any process that modulates the frequency, rate or extent of the viral entry into the host cell.
Identifier: GO:0046596
Synonyms: regulation of viral penetration into host cell
Parent terms: is a modulation by symbiont of entry into host; is a regulation of viral life cycle
Regulates: regulates symbiont entry into host cell
Child terms with annotated genes: positive regulation of viral entry into host cell (9); regulation of fusion of virus membrane with host plasma membrane (1)
Aspect: biological process
Evidence codes: IDA direct assay; IMP mutant phenotype

Genes annotated directly (4):
- ACP2 (acid phosphatase 2, lysosomal): involved in, IMP PMID:28272419
- HS3ST5 (heparan sulfate-glucosamine 3-sulfotransferase 5): involved in, IDA PMID:12138164
- NECTIN2 (nectin cell adhesion molecule 2): involved in, IDA PMID:11602758
- TRIM62 (tripartite motif containing 62): involved in, IDA PMID:18248090

Further genes annotated to more specific terms (10):
- BSG (basigin (Ok blood group))
- CH25H (cholesterol 25-hydroxylase)
- FURIN (furin, paired basic amino acid cleaving enzyme)
- HMGB1 (high mobility group box 1)
- LGALS1 (galectin 1)
- LGALS9 (galectin 9)
- P4HB (prolyl 4-hydroxylase subunit beta)
- SMPD1 (sphingomyelin phosphodiesterase 1)
- TMPRSS2 (transmembrane serine protease 2)
- TMPRSS4 (transmembrane serine protease 4)
